negative regulation of canonical NF-kappaB signal transduction
Drosophila melanogaster, Gene Ontology annotations

Any process that stops, prevents, or reduces the frequency, rate or extent of a canonical NF-kappaB signaling cascade.

Identifier: GO:0043124
Synonyms: down regulation of I-kappaB kinase/NF-kappaB cascade; down-regulation of I-kappaB kinase/NF-kappaB cascade; downregulation of I-kappaB kinase/NF-kappaB cascade; inhibition of I-kappaB kinase/NF-kappaB cascade; negative regulation of I-kappaB kinase/NF-kappaB cascade; negative regulation of I-kappaB kinase/NF-kappaB signaling
Parent terms: is a regulation of canonical NF-kappaB signal transduction; is a negative regulation of intracellular signal transduction
Regulates: negatively regulates canonical NF-kappaB signal transduction
Aspect: biological process
Evidence codes: IBA biological aspect of ancestor; IEA electronic annotation; IMP mutant phenotype

Genes annotated directly (3):
- LRR (Leucine-rich repeat): involved in, IMP PMID:24145453
- kappaB-Ras (kappaB-Ras): involved in, IEA
- cact (cactus): involved in, IMP PMID:7479760; IBA
